Organism: Xenopus laevis
Source: Gene Ontology annotations
Aspect: biological process
Evidence codes: ISS sequence or structural similarity

Genes annotated directly (1):
- ogfod1.L (2-oxoglutarate and iron dependent oxygenase domain containing 1 L homeolog): acts upstream of or within, ISS

Further genes annotated to more specific terms (2):
- jmjd6.L (jumonji domain containing 6 L homeolog)
- jmjd6.S (jumonji domain containing 6 S homeolog)

GO term: protein hydroxylation
The addition of a hydroxy group to a protein amino acid.
Identifier: GO:0018126
Synonyms: protein amino acid hydroxylation
Parent terms: is a protein modification process
Child terms with annotated genes: peptidyl-lysine hydroxylation (2)
